# atherosclerosis

Organism: Mus musculus
Source: Rat Genome Database disease ontology annotations
Evidence codes: IDA direct assay; IEP expression pattern; IGI genetic interaction; IMP mutant phenotype; ISO sequence orthology

An arteriosclerotic cardiovascular disease that is characterized by the build-up of fatty material and calcium deposition in the arterial wall resulting in partial or complete occlusion of the arterial lumen. Disease is located within the tunica intima of large and small arteries.

Genes annotated directly (192):
- Abca1: ISO from CTD PMID:22022523 | treatment, IDA PMID:29593532
- Abcg1: treatment, IDA PMID:23650230
- Abcg5: ISO from CTD PMID:11138003 | treatment, IDA PMID:29593532
- Abcg8: treatment, IDA PMID:29593532
- Acaca: treatment, IEP PMID:33011372
- Add1: ISO PMID:17082469
- Adipoq (adiponectin, C1Q and collagen domain containing): ISO from CTD PMID:18931039 | treatment, ISO PMID:12451000
- Ager: IEP PMID:22552116; IMP PMID:21418204; ISO from CTD PMID:19939336; 2 more | treatment, IDA PMID:22038096
- Agt: ISO from CTD PMID:21925196 | treatment, ISO PMID:22977667
- Ahr: ISO from CTD PMID:22228805
- Akt1: severity, IMP PMID:18054314
- Alox15: IMP PMID:18206890; ISO from CTD PMID:16303615
- Alox5: ISO from CTD PMID:16698924
- Alox5ap: ISO from CTD PMID:16698924
- Apoa1: ISO PMID:23078847; ISO from CTD PMID:33861588 | treatment, ISO PMID:18287885
- Apoa4: ISO from CTD PMID:15822908
- Apoe: IMP PMID:1411543; ISO from CTD PMID:11095717 | treatment, ISO PMID:7593602
- Bcl2 (B cell leukemia/lymphoma 2): ISO PMID:33889291
- Bcl3: ISO from CTD PMID:25374339
- Carmn: ISO PMID:34289702 | disease progression, IEP PMID:34289702
- Casp3: treatment, ISO PMID:29213335
- Casr: ISO PMID:18852253; ISO PMID:22527939
- Cav1: treatment, ISO PMID:23675421
- Ccl2: ISO from CTD PMID:12677255 | severity, IEP PMID:15823270 | treatment, IDA PMID:11486244; IDA PMID:23650230
- Ccl3 (C-C motif chemokine ligand 3): ISO from CTD PMID:24370436
- Ccl4: ISO from CTD PMID:24370436
- Ccl5: ameliorates, IMP PMID:19122657
- Ccn1: ameliorates, IMP PMID:30917686
- Ccnd1: ISO PMID:33889291
- Ccr5: treatment, IMP PMID:16763157
- Ccr6 (C-C motif chemokine receptor 6): IMP PMID:24114205
- Cd36: IDA PMID:19264766; IMP PMID:20037584 | treatment, ISO PMID:26003171
- Cd40: IEP PMID:20505314; ISO PMID:16317521 | treatment, ISO PMID:23984971
- Cd40lg: IMP PMID:20705757; ISO PMID:16317521; ISO PMID:21817131 | treatment, ISO PMID:23984971; ISO PMID:26261622
- Cela2a: ISO from CTD PMID:31358993
- Clu: treatment, ISO PMID:15961700
- Cnr2 (cannabinoid receptor 2): ISO from CTD PMID:15815632
- Col4a1: ISO from ClinVar PMID:25741868
- Col4a2: susceptibility, ISO PMID:28642624
- Cpe: ISO PMID:30305673
- Cpt1a: treatment, IDA PMID:23650230
- Crp: ISO from CTD PMID:16931792 | disease progression, ISO PMID:18535598
- Csf1: IEP PMID:9637704; ISO PMID:16166801
- Ctnnb1: ameliorates, IEP PMID:35854140
- Ctsb: IGI PMID:12213722
- Ctsd: IGI PMID:12213722
- Ctsl: IGI PMID:12213722
- Ctss: IGI PMID:12213722
- Cx3cr1: IMP PMID:23887641
- Cyba: ISO from CTD PMID:20720404
- Cyp27a1: ISO from CTD PMID:11166758
- Dab2ip: ISO PMID:31619063
- Dll4: ameliorates, IMP PMID:22699504 | treatment, IEP PMID:30909142
- Dusp5: ameliorates, IEP PMID:30529164
- Edn1: treatment, IDA PMID:16806235
- Egln1: treatment, IMP PMID:26848160
- Elovl5: treatment, IDA PMID:29593532
- Ephx2: IMP PMID:20224052
- Esr1: ISO from CTD PMID:11894143 | treatment, IMP PMID:11160157
- Esr2: IDA PMID:21697723
- F11r: IGI PMID:15681301
- F2: treatment, ISO PMID:20979870
- Fas: treatment, IDA PMID:29593532; ISO PMID:29213335
- Fasl: ISO from CTD PMID:15063428
- Fcgr2b: IMP PMID:17053192
- Fgf21: ISO PMID:26047614
- Fgfr2: treatment, IDA PMID:24224032
- Fto: sexual dimorphism, IGI PMID:28253220
- Gpx3: treatment, ISO PMID:21300352
- Grn: ISO PMID:19321167
- Gstm1: ISO from CTD PMID:19822795
- H19: ISO PMID:28165553; ISO PMID:31054453; ISO PMID:33541284 | ameliorates, IEP PMID:30529164; IMP PMID:31757932; IMP PMID:32945413; 1 more
- Haao: treatment, IMP PMID:31589306
- Hdac4: ameliorates, IEP PMID:35854140
- Hdac9: ISO from CTD PMID:36322813
- Hey1: treatment, IEP PMID:30909142
- Hmgb1: treatment, ISO PMID:20519084
- Hnrnpc: ISO PMID:18508286
- Hp: ISO from CTD PMID:16597321 | treatment, ISO PMID:23665315
- Hrh1: ISO from CTD PMID:25020133
- Hspa1a: ISO PMID:20490736; ISO PMID:22328194
- Hspa1b: ISO from CTD PMID:16513158
- Icam1: ISO from CTD PMID:12677255
- Ifng: ISO from CTD PMID:9169506
- Igf2: ISO from CTD PMID:11726660
- Ikzf3: susceptibility, ISO PMID:26603569
- Il10: treatment, IDA PMID:29593532
- Il17a: treatment, IMP PMID:21300351
- Il18 (interleukin 18): IMP PMID:16732281 | treatment, ISO PMID:23685195
- Il1b: IDA PMID:21245127 | ameliorates, IEP PMID:35854140
- Il2: IEP PMID:21606463
- Il27: ameliorates, IMP PMID:23729211
- Il6: ISO from CTD PMID:19330073 | ameliorates, IEP PMID:35854140 | treatment, IDA PMID:29593532
- Itgam: IEP PMID:30913515; ISO PMID:24716741 | ameliorates, IMP PMID:32938725
- Jak2: ISO PMID:33889291
- Kcnn4: ameliorates, IMP PMID:18688283
- Kdr: treatment, IDA PMID:17303776
- Khdrbs1: ameliorates, IEP PMID:30529164
- Kl: IMP PMID:11027545
- Ldlr: IMP PMID:9614153; ISO from ClinVar PMID:10657581; ISO from CTD PMID:11947894; 1 more
- Lsm4: ISO PMID:33381146
- Lta4h (leukotriene A4 hydrolase): ISO from CTD PMID:16698924
- Mir126b (microRNA 126b): exacerbates, IMP PMID:24584117
- Mir140: IEP PMID:30483753; ISO PMID:32965005; ISO PMID:33495827
- Mir145a (microRNA 145a): ameliorates, IGI PMID:29710501
- Mir146: severity, ISO PMID:31866771
- Mir155: IMP PMID:27856635; IMP PMID:28970282 | severity, ISO PMID:31866771 | treatment, IEP PMID:28646427
- Mir17: treatment, IMP PMID:30850242
- Mir20a: ameliorates, IDA PMID:35854140
- Mir21a: severity, ISO PMID:31866771
- Mir223: ISO PMID:26065992
- Mmp1a: susceptibility, ISO PMID:11375412
- Mmp1b: ISO from CTD PMID:21742783 | susceptibility, ISO PMID:11375412
- Mmp2: ISO PMID:16317521 | ameliorates, IDA PMID:31757932 | treatment, IDA PMID:20370796
- Mpo: ISO from CTD PMID:33861588
- Mrpl45: ISO PMID:33381146
- Mthfr: severity, ISO PMID:17899317
- Mtor: ameliorates, IEP PMID:30529164
- Myc: treatment, IEP PMID:35854140
- Mylip: treatment, IDA PMID:29593532
- Nectin2: ISO from CTD PMID:28062492
- Ngf: ISO PMID:11689207
- Ngfr: ISO PMID:11689207
- Nnmt: disease progression, IEP PMID:19307695
- Nod2: IMP PMID:24324141
- Nono: ISO PMID:33626912 | severity, IMP PMID:29673854
- Nos2: ISO from CTD PMID:20720404
- Nos3: IMP PMID:12163452; ISO from CTD PMID:12677255 | susceptibility, ISO PMID:21114134
- Notch1: treatment, IEP PMID:30909142
- Npc1: ISO from CTD PMID:18483620
- Nppb: ISO PMID:22863432 | susceptibility, ISO PMID:19413180
- Npy: severity, IEP PMID:21468772
- Npy1r: IEP PMID:21468772
- Npy2r: IEP PMID:21468772
- Npy5r: IEP PMID:21468772
- Nr1h2: treatment, IDA PMID:29593532; IEP PMID:33011372
- Nr1h3: ISO PMID:15528463 | treatment, IDA PMID:29593532; IEP PMID:33011372
- Nr1h4: ISO from CTD PMID:30996006
- Parp1: IMP PMID:18093987; ISO from CTD PMID:18093987
- Pdgfd (platelet-derived growth factor, D polypeptide): ISO PMID:33381146
- Pdgfrb: treatment, IMP PMID:11413086
- Pecam1: IDA PMID:22053073 | resistance, IMP PMID:17659202 | severity, ISO PMID:21960570
- Pf4: ameliorates, IMP PMID:19122657
- Pgf: IMP PMID:19952000
- Phactr1 (phosphatase and actin regulator 1): exacerbates, ISO PMID:36091033
- Pik3cg: severity, IMP PMID:17483449
- Pla2g2a: ISO from CTD PMID:19237014
- Pla2g7: IMP PMID:21970837; ISO PMID:12590019
- Plat: ISO from CTD PMID:12677255
- Plau (plasminogen activator, urokinase): IMP PMID:15096455; ISO PMID:17706748
- Pltp: ISO PMID:12835223
- Pon1: ISO from CTD PMID:16216721; ISO PMID:20182519 | susceptibility, ISO PMID:21427447 | treatment, IDA PMID:20660283; IMP PMID:16043712
- Pon3: ISO PMID:20182519
- Pparg: IEP PMID:15779851; ISO from CTD PMID:18269830
- Ptges3: ISO PMID:14736553
- Ptgis: ISO PMID:22112851
- Ptgs2: ISO from CTD PMID:20720404
- Rbp4: disease progression, ISO PMID:33889291 | exacerbates, IMP PMID:28122883
- Scd1: treatment, IDA PMID:23650230; IDA PMID:29593532; IEP PMID:33011372
- Scd2: treatment, IDA PMID:29593532
- Sell: IMP PMID:21760899
- Selp: IEP PMID:19834105; ISO PMID:22340239
- Sergef: ISO PMID:33381146
- Serpinc1: ISO from ClinVar PMID:17849067
- Serpine1: ISO from CTD PMID:12677255
- Sirt1: ISO from CTD PMID:20068143; ISO PMID:21810449
- Soat1 (sterol O-acyltransferase 1): ameliorates, IMP PMID:31495784
- Socs3: ISO from CTD PMID:19330073
- Sod1: ISO from CTD PMID:20720404 | severity, IEP PMID:20347443
- Sod2: ISO from CTD PMID:12677255
- Srebf1: treatment, IDA PMID:23650230; IDA PMID:29593532; IEP PMID:31601342; 1 more
- Srebf2: treatment, IDA PMID:23650230
- Stat3: ISO from CTD PMID:19330073; ISO PMID:33889291
- Stau1 (staufen double-stranded RNA binding protein 1): ISO PMID:33381146
- Timp1: ameliorates, IDA PMID:31757932
- Tlr2: IMP PMID:17466307
- Tlr4: ISO from CTD PMID:12124407
- Tnf: IMP PMID:15823270; ISO from CTD PMID:20720404 | ameliorates, IEP PMID:35854140 | treatment, IDA PMID:29593532
- Trim28: ISO from CTD PMID:31351049
- Trp53: ameliorates, IDA PMID:31757932
- Trpv1: ISO from CTD PMID:21908651
- Ttc39b: treatment, IDA PMID:29593532
- Ttpa: ISO from CTD PMID:11095717
- Ubr1 (ubiquitin protein ligase E3 component n-recognin 1): ISO PMID:33381146
- Ucn2: ISO PMID:16026900
- Vcam1: ISO from CTD PMID:12677255 | ameliorates, IEP PMID:35854140
- Vdr: IMP PMID:25801026
- Vegfa: ISO from ClinVar; ISO from CTD PMID:15937083 | ameliorates, IDA PMID:31757932
- Vegfc: IEP PMID:22206010
- Vim (vimentin): ISO PMID:21362765
- Wiz: ISO PMID:33381146
- Wnt1: ameliorates, IEP PMID:35854140

Further genes annotated to more specific terms (22):
Agxt Agxt2 B2m Bmp2 Bmp8a Capn1 Gch1 Glul Hrg Ifnb1 Il33 Itln1 Kalrn Kmt2d Mmp9 Myocd Nox1 P2ry12 Pcsk5 Ppbp Sele Trpa1

Identifier: DOID:1936
Synonyms: ALP; Atherogenesis; ATHEROGENIC LIPOPROTEIN PHENOTYPE; ATHS
Parent terms: is a arteriosclerotic cardiovascular disease
Child terms with annotated genes: peripheral artery disease (16); aortic atherosclerosis (14); cerebral atherosclerosis (1); Carotid Intimal Medial Thickness 1 (1); Carotid Atherosclerosis (17)
